# mitotic spindle organization

Organism: Homo sapiens
Source: Harmonizome dataset GO Biological Process Annotations 2015
Set type: biological process

A process that is carried out at the cellular level which results in the assembly, arrangement of constituent parts, or disassembly of the microtubule spindle during a mitotic cell cycle. (Gene Ontology, GO_0007052)

Genes (43):
- DCTN2 (dynactin subunit 2)
- BIRC8 (baculoviral IAP repeat containing 8)
- BIRC7 (baculoviral IAP repeat containing 7)
- RCC1 (regulator of chromosome condensation 1)
- SPICE1 (spindle and centriole associated protein 1)
- INTS13 (integrator complex subunit 13)
- BIRC5 (baculoviral IAP repeat containing 5)
- FLNA (filamin A)
- NAIP (NLR family apoptosis inhibitory protein)
- OFD1 (OFD1 centriole and centriolar satellite protein)
- SMC3 (structural maintenance of chromosomes 3)
- CHEK2 (checkpoint kinase 2)
- NDC80 (NDC80 kinetochore complex component)
- KIFC1 (kinesin family member C1)
- RAN (RAN, member RAS oncogene family)
- BIRC3 (baculoviral IAP repeat containing 3)
- MAP4 (microtubule associated protein 4)
- MAP9 (microtubule associated protein 9)
- STMN1 (stathmin 1)
- ARHGEF10 (Rho guanine nucleotide exchange factor 10)
- RAB11A (RAB11A, member RAS oncogene family)
- TNKS (tankyrase)
- AURKA (aurora kinase A)
- NEK2 (NIMA related kinase 2)
- DCTN6 (dynactin subunit 6)
- NLRC4 (NLR family CARD domain containing 4)
- SPC25 (SPC25 component of NDC80 kinetochore complex)
- KIF2A (kinesin family member 2A)
- TTK (TTK protein kinase)
- XIAP (X-linked inhibitor of apoptosis)
- STIL (STIL centriolar assembly protein)
- SMC1A (structural maintenance of chromosomes 1A)
- CEP126 (centrosomal protein 126)
- RHOA (ras homolog family member A)
- KIF3B (kinesin family member 3B)
- PLK2 (polo like kinase 2)
- PTPA (protein phosphatase 2 phosphatase activator)
- SUN2 (Sad1 and UNC84 domain containing 2)
- EML1 (EMAP like 1)
- DYNC1H1 (dynein cytoplasmic 1 heavy chain 1)
- MYBL2 (MYB proto-oncogene like 2)
- KIF11 (kinesin family member 11)
- BIRC2 (baculoviral IAP repeat containing 2)

Link: http://amigo.geneontology.org/amigo/term/GO:0007052
